Organism: Homo sapiens
Source: SMPDB, Enrichment Map gene sets

Genes (11):
CHI1, HST, LDOX, CYP75B1, CYP73A5, LYST, CCOAOMT1, F3H, BAN, CYP98A3, DFRA

Pathway: Flavonoid Biosynthesis
Identifier: SMP0012021
